Organism: Caenorhabditis elegans
Source: Alliance of Genome Resources curated wild-type expression

Genes expressed here (4):
- ceh-34 (Homeobox protein ceh-34): (Nematoda Life Stage, in situ reporter) PMID:20713707
- cyp-33E2 (CYtochrome P450 family): (Nematoda Life Stage, in situ reporter) PMID:21309752
- lev-11 (Levamisole resistant protein 11;Tropomyosin;Tropomyosin isoforms a/b/d/f;Tropomyosin isoforms c/e): (Nematoda Life Stage, in situ reporter) PMID:11676537
- prdx-2 (Peroxiredoxin prdx-2): (Nematoda Life Stage, in situ reporter) PMID:25640076

Structure: e1
pharyngeal epithelial cell, type 1.
Identifier: WBbt:0003718
Parent terms: is a pharyngeal epithelial cell; part of procorpus
